# MP_INCREASED_HEART_WEIGHT

Organism: Mus musculus
Source: MSigDB 2026.2.Mm, Mammalian Phenotype Ontology

greater than average weight of the heart compared to controls

Members (416):
Ppp4c, Ide, Nek2, Mmp8, Pdp1, Fbxw5, Ace, Resp18, Polg, Cacna1c, Hsd17b1, Shisa6, Zkscan17, Tead1, Itgb3, Ptgis, Pate4, Nos1ap, Ap1ar, Zfp14, Spin4, Stox2, Bzw2, Hirip3, Spz1,
Zfp52, Idua, Klhl3, Mir129-2, Spmap2l, Neurl2, Cyp11b1, Cdc20, Rit1, Tmem255b, Ptpn5, Bbox1, Mrps25, Sirt7, Hdgfl1, Crabp2, Sik1, Fam161a, Cldn19, Zfp961, Epb41l4a, Whrn, Tbc1d25, Pabpc4, Nelfa,
Ctsl, Vgll4, Mir21a, Ace2, Letmd1, Gabarapl2, Ryr2, Rab34, Ncor1, Myh6, Cenpo, Dydc2, Lrrc15, Cp, Tnf, Ankrd26, Kcnn4, Ube2f, Gpr142, Klf3, Atp2a2, Ahr, Hipk2, Xpo1, Ctnna3,
Gm45837, Fstl3, Rnf10, Gpi1, Cpvl, Gimap8, Grb14, Pth2r, Plce1, Lrp1, Csrp3, Casq2, Lep, Dhx40, Cyb5d2, Scn5a, Dnajb4, Tnks, Tmem132a, Kctd9, Nfatc4, Ppargc1a, Notch3, Adamtsl3, Cnot6l,
Pln, Vsig8, Fsd2, Sgta, Gas2l3, Hbegf, Cacnb3, Tbl1xr1, Frmd6, Dnase1l2, Gsk3a, Bcl7b, Ncoa5, Mos, Hadha, Lama4, Mid1, Scarb1, Ier5l, Sprr3, Grem2, Vdr, Gys1, Dipk1a, Gucy2c,
Nexn, Rab24, Hey2, Slc6a3, Col1a2, Pskh1, Cep68, Mto1, Lamp2, Slc2a4, Fam120a, Fhod1, Rhpn1, Ergic2, Ash1l, Tmem181a, Zmpste24, Rilpl2, Odc1, Trex1, Ltbp4, Bach1, Plaat3, Mecp2, Slc25a4,
Cast, Fxyd1, Dusp6, Cpb2, Elof1, Zbtb32, Rap1gap2, Parp8, Dcbld2, Ppp1r3c, Hsd17b11, Hspb2, Mgrn1, Hsd11b2, Trim55, Akr1d1, Wdr45, Msx1, Slitrk2, Asb10, Igf2r, Ldb3, Lztr1, AU021092, Foxo3,
Zer1, Gm5148, Acvr1c, Gsto2, Myzap, Des, Galnt12, Msn, Nek6, Nos3, Hspb1, Pan2, Cdk15, Mpdz, Pappa2, Agtr1a, Pdlim5, Glrb, Mettl6, Afg1l, Rcan1, Adam17, Ptgs2, Alpk3, Zfp398,
Rbm22, Gimap6, Pacsin2, Fkbp1a, Raf1, Prdm14, Ssh1, Epb41l5, Hivep1, Fbxw9, Cygb, Fabp3, Ndufs6, Stk38, Ddhd1, Ap4e1, Drd5, Synm, Fnip1, Htr1b, Esr2, Lta, Mir1a-2, Epb41l1, Robo3,
Ezh2, Tdo2, Abcc9, Tmem175, Il24, Atr, Catsperz, Srcin1, Itch, Rpa1, Cd36, Slc45a3, Tnni3, 2810408A11Rik, Dsg2, Mir503hg, Emd, Vsig4, Grm6, Ly86, Dcp2, Igf2, Krt17, Rrad, Cmtr2,
H1f10, Atg2b, Sorbs2, Mon2, Cdk19, Usp12, Rcc2, Slc25a35, Arrb1, Pnpla2, Btg1, Ppp2r5c, Hspa5, Smoc1, Rimklb, Mybpc3, Bltp1, Apoe, Actn4, Ecsit, Kcng2, Rnf31, Cgref1, Lcn2, Cdkn1b,
Mplkip, Dap, Fgf9, Xirp2, Rbm20, Klk1, Zfp42, Epha10, Arb2a, Osm, Ptpn11, Arhgap12, Cfap299, Bltp2, Fndc3b, Agl, Prkab1, Ctsa, Pcbp3, Hprt1, Amotl2, Kcnmb1, Epo, Izumo1r, Hcn1,
Man2a1, Mylk3, Sgcd, Stk16, Ndufs3, Kcnj8, Slc6a20b, Acsl5, Ssbp2, Pram1, Dusp18, Atpaf1, Dusp14, Tbc1d20, Smarca1, Sod2, Bcl7a, Myo6, Ldha, Zfpm1, Elk1, Rasa1, Erp44, Vps33a, Atp13a3,
Dguok, Jam2, Pcsk4, Mtg1, Rgl1, Phf20l1, Erap1, Mapkbp1, Nes, Rab36, H2-M5, Etfb, Kcnq1, Pla2g4b, Bhlhe40, Exd1, Speg, Pibf1, Bod1, Rasa3, Chtf18, Abl1, Gpld1, Elmod1, Cln8,
Xrcc5, Tmprss6, Pcsk5, Cnot3, Amer1, Stx11, 4931422A03Rik, Hopx, Cacna1i, Myh1, Tmem79, Tbc1d4, Mpv17, Dcdc2c, Dbn1, Nemf, Fgd5, Myl2, Sfrp1, Pla2g4a, Far2, Dusp16, Cln6, Myo3b, Fkbp1b,
Npr1, Hs3st3a1, Actc1dt, Wrap53, Mtus1, Marveld2, Vcpkmt, Mstn, Trim63, Zfp787, Ric1, Cops7a, 5430431A17Rik, Ube2a, Nppa, Taco1, Fastk, Nek10, Gla, Alkbh7, Pfkm, Gle1, Epas1, Rab5a, Cdk12,
Dynlrb2, Kif26b, Thbs4, Pde12, Lmod2, Ttc39a, Tmem203, C9, Pkd1, Trp53, Serf1, Dbnl, Nptn, Rab19, Trappc2l, Ank1

Exact source: MP:0002833
